microRNA set: GO0000176 nuclear exosome rnase complex
Species: Homo sapiens
Database: miEAA, miRWalk GO mature

microRNAs (9):
- hsa-miR-124-3p
- hsa-miR-192-5p
- hsa-miR-193b-3p
- hsa-miR-215-5p
- hsa-miR-222-3p
- hsa-miR-26b-5p
- hsa-miR-30a-5p
- hsa-miR-30c-5p
- hsa-miR-484
